Relations of Homo sapiens PODN in curated interaction databases, through Pathway Commons

PODN interacts with APP (BioGRID) [PMID 21832049]; CNPY4 (IntAct/BioGRID) [PMID 28514442, 33961781]; DCAF8 (BioGRID) [PMID 33961781]; DNAAF11 (IntAct/BioGRID) [PMID 32296183]; FRAS1 (BioGRID) [PMID 33961781]; GALNS (BioGRID) [PMID 33961781]; GRIN2A (BioGRID) [PMID 33961781]; HSPA5 (IntAct/BioGRID) [PMID 28514442, 33961781]; IDS (BioGRID) [PMID 33961781]; IL17RA (BioGRID) [PMID 33961781]; LRP5 (IntAct/BioGRID) [PMID 28514442, 33961781]; LRP6 (BioGRID) [PMID 33961781]; OS9 (IntAct/BioGRID) [PMID 28514442]; PASK (BioGRID) [PMID 33961781]; PCK1 (BioGRID) [PMID 33961781]; PLEKHA4 (BioGRID) [PMID 31091453]; RCN1 (BioGRID) [PMID 33961781]; RCN2 (BioGRID) [PMID 33961781]; SPSB3 (IntAct/BioGRID) [PMID 28514442, 33961781]; SUGT1 (IntAct) [PMID 25036637]; TUBB8 (IntAct/BioGRID) [PMID 28514442]; ZNG1A (BioGRID) [PMID 33961781].